Organism: Saccharomyces cerevisiae S288C
Source: Alliance of Genome Resources disease annotations
Evidence codes: IEA electronic annotation

Associated genes (17):
- CDC25 (Ras family guanine nucleotide exchange factor CDC25): marker via orthology, IEA based on SOS1 (Hsa)
- CDC24 (Rho family guanine nucleotide exchange factor CDC24): implicated via orthology, IEA based on KALRN (Hsa)
- MET12 (methylenetetrahydrofolate reductase (NAD(P)H) MET12): implicated via orthology, IEA based on MTHFR (Hsa)
- MHT1 (S-adenosylmethionine-homocysteine S-methyltransferase MHT1): implicated via orthology, IEA based on MTR (Hsa)
- MET13 (methylenetetrahydrofolate reductase (NAD(P)H) MET13): implicated via orthology, IEA based on MTHFR (Hsa)
- CYS4 (cystathionine beta-synthase CYS4): implicated via orthology, IEA based on CBS (Hsa)
- FOL2 (GTP cyclohydrolase I): implicated via orthology, IEA based on GCH1 (Hsa), Gch1 (Rno); IEA based on GCH1 (Hsa)
- VPS70 (putative zinc metalloprotease): implicated via orthology, IEA based on FOLH1 (Hsa)
- ABF2 (DNA-binding protein ABF2): marker via orthology, IEA based on HMGB1 (Hsa)
- ZWF1 (glucose-6-phosphate dehydrogenase): marker via orthology, IEA based on G6pd (Rno)
- YNR064C (epoxide hydrolase): implicated via orthology, IEA based on Ephx2 (Rno)
- TRE2 (putative zinc metalloprotease): implicated via orthology, IEA based on FOLH1 (Hsa)
- SAM4 (S-adenosylmethionine-homocysteine S-methyltransferase SAM4): implicated via orthology, IEA based on BHMT (Hsa)
- NHP6A (high-mobility group nucleosome-binding protein): marker via orthology, IEA based on HMGB1 (Hsa)
- BNI4 (Bni4p): implicated via orthology, IEA based on PHACTR1 (Hsa)
- CDC21 (thymidylate synthase): implicated via orthology, IEA based on TYMS (Hsa)
- TOM40 (TOM complex pore protein TOM40): implicated via orthology, IEA based on TOMM40 (Hsa)

Further genes annotated to more specific terms (35):
APL1, APL2, AQY1, DYN2, ENT1, ENT2, FRE7, FUS3, GLN1, HMX1, HST1, KSS1, MGE1, MRK1, NMA111, OGG1, PKC1, POL4, PTP3, RAD26, RIM11, SIR2, SOD1, SSE2, SUI2,
TDH1, TDH2, TDH3, TOR1, TOR2, ULA1, VPS30, VPS73, VVS1, YAP1802

Disease: cerebral infarction
A cerebrovascular disease that is characterized by an area of necrotic tissue in the brain resulting from a blockage or narrowing in the arteries supplying blood and oxygen to the brain.
Identifier: DOID:3526
Synonyms: AIS; anterior choroidal artery infarction; arterial ischemic stroke; Cerebral infarct; cerebral infarctions; cerebral ischemic stroke
Parent terms: is a brain infarction
Child terms with annotated genes: autosomal recessive cerebral arteriopathy with subcortical infarcts and leukoencephalopathy 2 (1); middle cerebral artery infarction (36)
